G76163CP
Homo sapiens, Harmonizome dataset GlyGen Glycosylated Proteins

Link: https://glygen.org/glycan/G76163CP
Set type: glycan
Association: protein-ligand (chemical) associations curated from protein association studies
Measurement: association by literature curation

Genes (10):
MUC1, ACE2, MUC2, F9, MUC5AC, PIGR, MUC7, GYPA, MUC4, MUC5B
